Organism: Mus musculus
Source: miEAA, GO Annotations indirect mature

microRNAs (6):
- mmu-miR-142a-3p
- mmu-miR-212-3p
- mmu-miR-216a-5p
- mmu-miR-216b-5p
- mmu-miR-290a-5p
- mmu-miR-292a-5p

microRNA set: open form four-way junction DNA binding (GO:0000401)
